Memory T(Tm) cell, Spleen
Mus musculus, CellMarker 2.0

Papers: Transcriptome dynamics of CD4 + T cells during malaria maps gradual transit from effector to memory. Nature immunology 2020 (PMID 33046889)
Tissue: Spleen
Condition: normal

Marker genes (1):
- Sell (selectin, lymphocyte): reported as CD62L; experiment (PMID 33046889)
